OR5AC2 (Homo sapiens): relations recorded in curated interaction databases

OR5AC2 interacts with ESR2 (BioGRID) [PMID 29509190].